# TFAM (transcription factor A, mitochondrial)

Organism: Homo sapiens
Source: TransmiR v3, ChIP-seq

Level 1: binding at a predicted promoter (5):
hsa-mir-6724-1, hsa-mir-10401, hsa-mir-6724-3, hsa-mir-12136, hsa-mir-3648-1

Level 2: binding at a promoter supported by high-throughput data (3):
hsa-mir-6723 hsa-mir-4461 hsa-mir-4485
